nutritional deficiency disease
Homo sapiens, Alliance of Genome Resources disease annotations

A nutrition disease that is characterized by deficiency of a nutritional element, such as a vitamin, mineral, carbohydrate, protein, fat, or general energy content.

Identifier: DOID:5113
Synonyms: deficiency disease; deficiency diseases
Parent terms: is a Malnutrition
Child terms with annotated genes: Keshan disease (3); primary hypomagnesemia (8); iron deficiency anemia (24); protein-energy malnutrition (5); riboflavin deficiency (1); Zinc Deficiency (1); Avitaminosis (78); Protein Deficiency (5)
Evidence codes: IAGP association of genotype and phenotype; IEA electronic annotation; IEP expression pattern

Associated genes (41):
- CYP1A2 (cytochrome P450 family 1 subfamily A member 2): marker via orthology, IEA based on Cyp1a2 (Rno)
- RETN (resistin): marker via orthology, IEA based on Retn (Rno)
- CBS (cystathionine beta-synthase): marker via orthology, IEA based on Cbs (Rno)
- NSF (N-ethylmaleimide sensitive factor, vesicle fusing ATPase): marker via orthology, IEA based on Nsf (Rno)
- CA14 (carbonic anhydrase 14): marker via orthology, IEA based on Ca14 (Rno)
- MTR (5-methyltetrahydrofolate-homocysteine methyltransferase): marker via orthology, IEA based on Mtr (Rno)
- DHCR7 (7-dehydrocholesterol reductase): implicated, IAGP PMID:31814925
- AGXT (alanine--glyoxylate aminotransferase): marker via orthology, IEA based on Agxt (Rno)
- GC (GC vitamin D binding protein): implicated, IAGP PMID:31814925; IAGP PMID:39599636 | marker, IEP PMID:23076388; IEP PMID:25448751
- SLC39A13 (solute carrier family 39 member 13): marker via orthology, IEA based on Slc39a13 (Rno)
- SREBF2 (sterol regulatory element binding transcription factor 2): marker via orthology, IEA based on Srebf2 (Rno)
- SLC30A2 (solute carrier family 30 member 2): implicated, IAGP
- CYP2R1 (cytochrome P450 family 2 subfamily R member 1): implicated, IAGP PMID:29804528; IAGP PMID:31814925; IAGP PMID:34906413 | marker, IEP PMID:25448751
- CYP4A11 (cytochrome P450 family 4 subfamily A member 11): marker via orthology, IEA based on Cyp4a2 (Rno)
- SLC4A1 (solute carrier family 4 member 1 (Diego blood group)): marker via orthology, IEA based on Slc4a1 (Rno)
- CYP2C18 (cytochrome P450 family 2 subfamily C member 18): marker via orthology, IEA based on Cyp2c11 (Rno)
- CYP24A1 (cytochrome P450 family 24 subfamily A member 1): marker, IEP PMID:25448751 | marker via orthology, IEA based on Cyp24a1 (Rno)
- DGAT1 (diacylglycerol O-acyltransferase 1): marker via orthology, IEA based on Dgat1 (Rno)
- MTHFR (methylenetetrahydrofolate reductase): marker via orthology, IEA based on Mthfr (Rno)
- CYP4A22 (cytochrome P450 family 4 subfamily A member 22): marker via orthology, IEA based on Cyp4a2 (Rno)
- VCAM1 (vascular cell adhesion molecule 1): marker, IEP PMID:22677566 | marker via orthology, IEA based on Vcam1 (Rno)
- SLC34A1 (solute carrier family 34 member 1): marker via orthology, IEA based on Slc34a1 (Rno)
- INSR (insulin receptor): marker via orthology, IEA based on Insr (Rno)
- INSIG2 (insulin induced gene 2): marker via orthology, IEA based on Insig2 (Rno)
- IGF1 (insulin like growth factor 1): marker via orthology, IEA based on Igf1 (Rno)
- SOD1 (superoxide dismutase 1): marker via orthology, IEA based on Sod1 (Rno)
- CYP26A1 (cytochrome P450 family 26 subfamily A member 1): marker via orthology, IEA based on Cyp26a1 (Rno)
- NADSYN1 (NAD synthetase 1): implicated, IAGP PMID:22785457
- BGLAP (bone gamma-carboxyglutamate protein): implicated via orthology, IEA based on Bglap (Rno)
- SULT2A1 (sulfotransferase family 2A member 1): marker via orthology, IEA based on Sult2a1 (Rno)
- VDR (vitamin D receptor): implicated, IAGP PMID:30683615 | marker, IEP PMID:25448751
- CYP27B1 (cytochrome P450 family 27 subfamily B member 1): marker, IEP PMID:25448751 | implicated, IAGP PMID:18476984
- IREB2 (iron responsive element binding protein 2): marker via orthology, IEA based on Ireb2 (Rno)
- IL6 (interleukin 6): marker via orthology, IEA based on Il6 (Rno)
- MT-CYB (mitochondrially encoded cytochrome b): marker via orthology, IEA based on Mt-cyb (Rno)
- NR4A2 (nuclear receptor subfamily 4 group A member 2): marker via orthology, IEA based on Nr4a2 (Rno)
- HMGCR (3-hydroxy-3-methylglutaryl-CoA reductase): marker via orthology, IEA based on Hmgcr (Rno)
- SLC30A3 (solute carrier family 30 member 3): marker via orthology, IEA based on Slc30a3 (Rno)
- LDLR (low density lipoprotein receptor): marker via orthology, IEA based on Ldlr (Rno)
- HAMP (hepcidin antimicrobial peptide): marker via orthology, IEA based on Hamp (Rno)
- CA2 (carbonic anhydrase 2): marker via orthology, IEA based on Ca2 (Rno)

Further genes annotated to more specific terms (103):
- ABCD4 (ATP binding cassette subfamily D member 4)
- AHCY (adenosylhomocysteinase)
- ALB (albumin)
- ALPG (alkaline phosphatase, germ cell)
- ALPI (alkaline phosphatase, intestinal)
- ALPL (alkaline phosphatase, biomineralization associated)
- ALPP (alkaline phosphatase, placental)
- APOE (apolipoprotein E)
- APP (amyloid beta precursor protein)
- ATP1A1 (ATPase Na+/K+ transporting subunit alpha 1)
- ATP1A2 (ATPase Na+/K+ transporting subunit alpha 2)
- ATP7A (ATPase copper transporting alpha)
- AVP (arginine vasopressin)
- BAAT (bile acid-CoA:amino acid N-acyltransferase)
- BCHE (butyrylcholinesterase)
- BTG1 (BTG anti-proliferation factor 1)
- C1QA (complement C1q A chain)
- CALR (calreticulin)
- CBLIF (cobalamin binding intrinsic factor)
- CCL2 (C-C motif chemokine ligand 2)
- CD40LG (CD40 ligand)
- CFL1 (cofilin 1)
- CLCN5 (Cl-/H+ antiporter 5)
- CLDN16 (claudin 16)
- CLDN19 (claudin 19)
- CNNM2 (cyclin and CBS domain divalent metal cation transport mediator 2)
- COX4I1 (cytochrome c oxidase subunit 4I1)
- CRP (C-reactive protein)
- CST3 (cystatin C)
- CTH (cystathionine gamma-lyase)
- CXCL1 (C-X-C motif chemokine ligand 1)
- CXCL5 (C-X-C motif chemokine ligand 5)
- CXCL8 (C-X-C motif chemokine ligand 8)
- CYP19A1 (cytochrome P450 family 19 subfamily A member 1)
- CYP1A1 (cytochrome P450 family 1 subfamily A member 1)
- CYP2C19 (cytochrome P450 family 2 subfamily C member 19)
- CYP3A4 (cytochrome P450 family 3 subfamily A member 4)
- DMP1 (dentin matrix acidic phosphoprotein 1)
- DNMT1 (DNA methyltransferase 1)
- DNMT3L (DNA methyltransferase 3 like)
- DYRK1A (dual specificity tyrosine phosphorylation regulated kinase 1A)
- ECE1 (endothelin converting enzyme 1)
- EDNRA (endothelin receptor type A)
- EGF (epidermal growth factor)
- F10 (coagulation factor X)
- F12 (coagulation factor XII)
- F2 (coagulation factor II, thrombin)
- F8 (coagulation factor VIII)
- FAM20C (FAM20C golgi associated secretory pathway kinase)
- FGF23 (fibroblast growth factor 23)
- FN1 (fibronectin 1)
- FOS (Fos proto-oncogene, AP-1 transcription factor subunit)
- FUT2 (fucosyltransferase 2 (H blood group))
- FXYD2 (FXYD domain containing ion transport regulator 2)
- G6PD (glucose-6-phosphate dehydrogenase)
- GPX1 (glutathione peroxidase 1)
- GPX3 (glutathione peroxidase 3)
- GRIA1 (glutamate ionotropic receptor AMPA type subunit 1)
- GRIN2A (glutamate ionotropic receptor NMDA type subunit 2A)
- GRIN2B (glutamate ionotropic receptor NMDA type subunit 2B)
- GSR (glutathione-disulfide reductase)
- HCFC1 (host cell factor C1)
- HFE (homeostatic iron regulator)
- HP (haptoglobin)
- ICAM1 (intercellular adhesion molecule 1)
- ITGA2 (integrin subunit alpha 2)
- KAT5 (lysine acetyltransferase 5)
- LIPC (lipase C, hepatic type)
- LMBRD1 (LMBR1 domain containing 1)
- MB (myoglobin)
- MBD2 (methyl-CpG binding domain protein 2)
- MMACHC (metabolism of cobalamin associated C)
- MMADHC (metabolism of cobalamin associated D)
- MTRR (5-methyltetrahydrofolate-homocysteine methyltransferase reductase)
- NGF (nerve growth factor)
- NPPB (natriuretic peptide B)
- OSGEP (O-sialoglycoprotein endopeptidase)
- PHEX (phosphate regulating endopeptidase X-linked)
- POMC (proopiomelanocortin)
- PON1 (paraoxonase 1)
- PRDX1 (peroxiredoxin 1)
- PTGS2 (prostaglandin-endoperoxide synthase 2)
- PTH (parathyroid hormone)
- QPRT (quinolinate phosphoribosyltransferase)
- RRAGD (Ras related GTP binding D)
- SLC11A1 (solute carrier family 11 member 1)
- SLC11A2 (solute carrier family 11 member 2)
- SLC19A1 (solute carrier family 19 member 1)
- SLC19A2 (solute carrier family 19 member 2)
- SLC19A3 (solute carrier family 19 member 3)
- SLC34A3 (solute carrier family 34 member 3)
- SLC39A4 (solute carrier family 39 member 4)
- SLC40A1 (solute carrier family 40 member 1)
- SLC46A1 (solute carrier family 46 member 1)
- SLC52A1 (solute carrier family 52 member 1)
- SOD2 (superoxide dismutase 2)
- TCN2 (transcobalamin 2)
- TF (transferrin)
- TFRC (transferrin receptor)
- THAP11 (THAP domain containing 11)
- TNF (tumor necrosis factor)
- TRPM6 (transient receptor potential cation channel subfamily M member 6)
- TTPA (alpha tocopherol transfer protein)
